Organism: Pseudomonas aeruginosa PAO1
Source: Gene Ontology annotations
Aspect: molecular function
Evidence codes: IPI physical interaction

Genes annotated directly (1):
- cbpA (cAMP-binding protein A): enables, IPI with 3',5'-cyclic AMP PMID:19801409

GO term: cAMP binding
Binding to cAMP, the nucleotide cyclic AMP (adenosine 3',5'-cyclophosphate).
Identifier: GO:0030552
Synonyms: 3',5' cAMP binding; 3',5'-cAMP binding; adenosine 3',5'-cyclophosphate binding; cyclic AMP binding
Parent terms: is a cyclic nucleotide binding; is a adenyl ribonucleotide binding; is a anion binding
